Phenotype: mitral valve hyperplasia
Species: Mus musculus
Database: Mouse Genome Informatics, Mammalian Phenotype annotations of single-gene genotypes
Description: increase in the number of normal cells in normal arrangement in the mitral valve, typically resulting in increased size
Identifier: MP:0031524
Synonyms: bicuspid valve hyperplasia; hyperplastic bicuspid valve; hyperplastic bicuspid valves; hyperplastic left atrioventricular valve; hyperplastic left AV valve; hyperplastic mitral valve
Parent terms: is a enlarged mitral valve; is a atrioventricular valve hyperplasia

Genes whose perturbation gives this phenotype (1):
- Smad6 (SMAD family member 6): Smad6<tm1Glvn>/Smad6<tm1Glvn> PMID:10655064
